RNA Polymerase II Transcription Elongation
Homo sapiens, Harmonizome dataset Reactome Pathways 2024

Link: https://reactome.org/PathwayBrowser/#/R-HSA-75955
Set type: pathway
Association: protein-pathway associations from curated pathways
Measurement: association by literature curation

Genes (58):
AFF4, CCNH, CCNK, CCNT1, CCNT2, CDC73, CDK7, CDK9, CTDP1, CTR9, EAF1, EAF2, ELL, ELOA, ELOA2, ELOB, ELOC, ERCC2, ERCC3, GTF2F1, GTF2F2, GTF2H1, GTF2H2, GTF2H3, GTF2H4,
GTF2H5, IWS1, LEO1, MLLT1, MLLT3, MNAT1, NCBP1, NCBP2, NELFA, NELFB, NELFCD, NELFE, PAF1, POLR2A, POLR2B, POLR2C, POLR2D, POLR2E, POLR2F, POLR2G, POLR2H, POLR2I, POLR2J, POLR2K, POLR2L,
RTF1, SKIC8, SSRP1, SUPT16H, SUPT4H1, SUPT5H, SUPT6H, TCEA1
